# regulation of translational termination

Organism: Xenopus laevis
Source: Gene Ontology annotations
Aspect: biological process
Evidence codes: ISS sequence or structural similarity

Any process that modulates the frequency, rate or extent of translational termination.

Genes annotated directly (3):
- etf1.S (eukaryotic translation termination factor 1 S homeolog): acts upstream of or within, ISS
- ogfod1.L (2-oxoglutarate and iron dependent oxygenase domain containing 1 L homeolog): acts upstream of or within, ISS
- shfl.L (shiftless antiviral inhibitor of ribosomal frameshifting L homeolog): acts upstream of or within, ISS

Further genes annotated to more specific terms (1):
- eif5a2.S (eukaryotic translation initiation factor 5A S homeolog)

Identifier: GO:0006449
Parent terms: is a regulation of translation; is a regulation of protein-containing complex disassembly
Regulates: regulates translational termination
Child terms with annotated genes: positive regulation of translational termination (1)
